# L-cysteic acid

Organism: Homo sapiens
Source: Probes & Drugs

Targets (4):
- CDC25B (cell division cycle 25B): inhibitor
- CTSL (cathepsin L): inhibitor
- PTPN1 (protein tyrosine phosphatase non-receptor type 1): inhibitor
- UTP25 (UTP25 small subunit processome component): inhibitor
